# endoplasmic reticulum

Organism: Candida dubliniensis CD36
Source: Gene Ontology annotations
Aspect: cellular component
Evidence codes: IEA electronic annotation

The irregular network of unit membranes, visible only by electron microscopy, that occurs in the cytoplasm of many eukaryotic cells. The membranes form a complex meshwork of tubular channels, which are often expanded into slitlike cavities called cisternae. The ER takes two forms, rough (or granular), with ribosomes adhering to the outer surface, and smooth (with no ribosomes attached).

Genes annotated directly: located in, IEA (18):
SEC61, AKR1, PMR1, CD36_40470, SAC1, CD36_43770, ALG7, CD36_25920, SPF1, CD36_21300, CD36_84070, CSH3, CD36_42130, CWH43, CD36_33940, CD36_82490, CD36_81040, ROT1

Further genes annotated to more specific terms (32):
CD36_61340, CD36_03960, KAR2, SPT14, CD36_43690, CD36_42300, ERG9, PMT2, DPM2, CHO1, CHO2, CD36_10910, CWH41, CD36_15730, CD36_23860, CD36_26470, ORM1, PMT1, OLE1, CD36_60900, CD36_61480, ERG11, CD36_22340, ARE2, LRO1,
PMT4, ERO1, CD36_26440, CD36_16990, CD36_24080, MCD4, SEC62

Identifier: GO:0005783
Synonyms: ER
Parent terms: is a intracellular membrane-bounded organelle; part of cytoplasm; part of endomembrane system
Child terms with annotated genes: endoplasmic reticulum lumen (1); rough endoplasmic reticulum (1); perinuclear endoplasmic reticulum (8); endoplasmic reticulum subcompartment (33); endoplasmic reticulum protein-containing complex (3)
